MED12 (mediator complex subunit 12) (part 7 of 7)
Homo sapiens, GTRD 20.06

Method: at least one ChIP-seq meta-cluster of the factor in the promoter, -1000 to +100 bp from the transcription start site

Bound genes, continued:
CNOT6, ASCC3, NCF2, CCNT2, SNORA71D, NLGN2, VPS4A, ENSG00000274430, ENSG00000253543, ARHGAP11A, ENSG00000277715, BRCC3, AL445248.1, SAP30L, PEX11G, NONO, RPS27L, GNAL, SNHG32, LINC01972, IFTAP, VCF1, POLR1B, OGA, ALG14,
PURB, MIRLET7C, ENSG00000253125, RAB4A-AS1, NAPB, ENSG00000246560, RNU2-4P, SPRY1, HAUS7, UQCRB, USP15, TECR, TEX10, AKAP6, ZNF664, NRSN2-AS1, TMED7-TICAM2, CSRP1-AS1, TMEM161B-DT, CTNNBL1, PLEKHA4, TMEM102, FXYD6-FXYD2, ENSG00000270136, MORN3,
KRTAP17-1, RAMAC, ADGRE5, SH2D5, NCOA5, BLOC1S6, ZNF81, ISG20L2, TP53TG5, EZH2, LIF-AS1, PNKP, DHX57, AC025946.1, PPAT, TXNRD1, LOC105372430, AP000864.1, CYP20A1, RPTOR, LOC101927572, AC079305.1, MIR581, NAPG, PKD2,
TRMO, PCNX4-DT, DELEC1, PPIAP68, SNRNP200, ZBTB45, DHX33, ATG101, C10orf143, EFHB, SREK1IP1, ENSG00000248861, LINC02388, GTF3A, AL132712.1, ENSG00000265342, PPP1R3A, CHML, NRBF2, CRIM1, ENSG00000280893, SNCA, LOC102723896, CCSER1, AC008764.6,
ARHGEF2-AS2, RN7SL819P, ARMC12, AC100778.3, EPAS1, HEY2, MAGOHB, CASP4, EIF4A2, LRIG3-DT, SLC22A11, LOC105370921, NAV1, SNORA80B, MTCO3P12, RPL23AP61, CYP39A1, TOB1, BCLAF1, SCARNA4, SHANK2, IL36G, ENSG00000230091, ANKHD1, RTN4IP1P1,
HIKESHI, MAPKAP1, PRPF31, CCNB1, ENSG00000224727, ST7-AS1, DFFA, CHORDC1, THAP3, TMEM44, MAML1, ENSG00000261220, AC007405.3, MIR6512, ZDHHC9, ENSG00000276087, SCN2A, ADAM1B, RB1CC1, TNNT2, SEC23B, ENSG00000272677, DCP1B, HMGN5, ENSG00000268100,
QPCTL, ABTB2, NUP54, PLXNB2, ENSG00000124593, RNF220, SKIC2, MIR548D1, RFC4, ANKLE2, PRPF8, PSD3, LMOD1, LINC03140, MED29, POMT1, HIPK1-AS1, SH3BP1, RBM26-AS1, TSKU, RAB35, PLCD4, MT-ND6, COA6, ENSG00000281760,
AC090971.5, PCDHA14, HNMT, COP1, C3AR1, RNASEK, RPS4X, AL132857.1, ENKD1, SHE, AFF4, AC010761.5, BOLA3, DPH6-DT, RNU7-138P, TCHH, FAM217B, ELL, GRAP2, ATF1, BANK1, LINC00601, SLC30A6-DT, MCEE, PRKAR2A-AS1,
TNIP2, SCO2, SERINC2, FGFR2, SH3GLB2, CHD7, SLC36A4, DCDC1, PAICS, PIAS3, CCDC85B, AC016773.1, AC068580.1, LOC124904546, ZBTB16, STARD9, PTPA, ARHGEF3-AS1, ZSCAN29, CCDC34, SPATA6, PCDHA13, ARRB2, USP34-DT, RAD51-AS1,
CRLF3, AL358933.1, ZNF8-ERVK3-1, ENSG00000278966, TRIM34, DGKE, LINC00362, TRIM59-IFT80, ENSG00000230964, LTV1, TRMU, MITF, NIF3L1, SLC15A3, AC121338.1, MKS1, THSD4, PUS7, ADAP1, ZNF460-AS1, LGALS4, ZNF16, PTGR3, LYST, OR2W4P,
AL353803.2, ENSG00000253445, CENPW, ABCC5-AS1, STOML2, CDV3, MED7, EIF4EBP2, MMS19, MRPL39, AC004870.4, PKD1P6, HDDC3, TRDMT1, TPM3, ENSG00000236349, DSP-AS1, FAM120AOS, SPAG17, KLHL25, ABHD8, ATP5MG, CFLAR-AS1, SLC30A3, XRCC3,
RPS26, ATP6V1G1, PAPPA2, WDR76, ENSG00000228043, COMT, ENSG00000267269, TMEM160, UQCRBP2, MARF1, UBE3B, CUL4A, PARVG, SALL2, AP003419.2, ERBB3, KDM4B, TEF, ZNF580, PEX14, ENSG00000272647, AC008277.1, SHROOM1, GCM2, ZFPM2,
VPS4B, PIWIL4, MNAT1, CHMP7, YY1AP1, AL645941.1, AL132801.1, FANK1, MMP24OS, ENSG00000253865, TMEM14A, CCNA2, ANKRD33B, ZMYND11, HMGB2, TRIO, ENSG00000276156, ENSG00000270342, ATG16L2, RNH1, ENSG00000234692, TTC32, MRPL34, SDHD, ENSG00000259522,
ENSG00000214900, PEX3, FAIM2, TMED7, AL359232.1, SLC38A12, PTS, EPC1, ENSG00000105889, SELENOT, ENSG00000228839, NEK2-DT, SUCO, GOLPH3L, CAPRIN2, GRINA, AC005736.2, ENSG00000258044, PPM1B, CDK5RAP2, LRMDA, ENSG00000250222, RTTN, DDX49, ZNF408,
ENSG00000273046, HOXA4, RTL3, ENSG00000271741, RUSC1-AS1, FZD4, PTRH1, IQCH, PIK3CA-DT, CT62, PLN, AC040169.3, LOC124900268, MRPL43, LOC100419685, ENSG00000228322, STUB1, FAIM, SYCE2, ZNF630, LGI3, CHROMR, C1orf50, ENSG00000224988, SLC39A13,
TSPAN14, PSMA3-AS1, ERLEC1, AL049796.1, EPHA2, ZBED6, PPIH, KAZALD1-DT, ELF2, FBXL6, ZNF852, KIF18B, RRP12, CPT1B, THBD, ENSG00000236617, LOC124902453, MRPL17, STAG3L5P, MIR210, MCCC1, RBFOX2, LZIC, MGAT4B, BCL3,
LINC02453, ID2, SFR1, LINC00163, AC008840.1, TLN2, TSG101, ENSG00000231588, TOMM20, ENSG00000274934, LINC00910, CLPX, CCT8, LONP1, CCDC186, LRRC56, N4BP1, ENSG00000235513, MGAT4C, LOC105371430, HMGB1P19, HDHD5, ABCG1, SIAH2, TRAPPC13,
ENSG00000255727, CCN4, ENSG00000260572, TLN1, MTMR9, GSTK1, L3MBTL2, C12orf75, CCND1, MS4A14, RNF157-AS1, PDZRN3-AS1, RNU4-2, ZSCAN2, FILIP1L, RPL36, FBXO21, NOP58, ICAM1, UVSSA, SLC36A1, ARMH1, BEX3, CDK2AP2, RNF111,
PPFIA3, IFRD1, CLK4, MTSS2, APTX, MED16, FLNB-AS1, ACKR2, SIRT3, ALDH6A1, TMEM238, TTC23L-AS1, ZSCAN20, TEX14, RAB24, AC073133.1, ENSG00000272556, ADAMTS9, ARHGAP24, RNU6-7, LINC01233, AC022154.1, NDUFA6-DT, AC092673.1, FAM193B,
ZNF767P, ATF3, CRYZL1, ENSG00000249237, LACC1, ENSG00000231584, SEMA4D, SCRN2, FASTKD4, SPATA7, TIMMDC1, AL139288.1, LARP4B, ZNF775, MRFAP1, AC010973.2, AL035701.1, ANKRD13A, ENSG00000268364, DLGAP4-AS1, FAM76B, FARP1, LOC101928188, DPM2, LIFR,
AFTPH, ENSG00000253929, SMG1P7, UBALD2, MEOX2, GLMP, AC129492.2, RPF2, NUDT3, ENSG00000279320, NME9, NLRP12, ENSG00000236848, AL450003.1, ENSG00000260445, GULP1, SH3D19, ZNF783, SNRNP40, AC068205.1, PDXP-DT, COL27A1, CNTNAP1, GIHCG, BMPR1A,
LGALS1, CCDC138, POGK, BUD23, LSG1, KAT5, INPPL1, CYP2E1, MIR933, ENSG00000228791, LINC01998, CHMP1B, STX18-AS1, MYRF-AS1, ABRA, ENSG00000246575, BEGAIN, KIF5C, DESI1, TSPYL1, EML1, ENSG00000279491, PPP1R21, HIRIP3, RNU2-63P,
DNAAF9, LOC124903852, H2AZ2-DT, HEATR6, ZNF416, TNS2, THNSL1, ENSG00000280097, FLJ33534, PRR13, FIGNL2-DT, WEE2-AS1, MAP4K1, ADRM1, AL160313.1, PTPDC1, RBKS, PTGES3L, AC015813.4, MFSD1, ENSG00000141858, TMTC4, JAKMIP2-AS1, TMOD2, ANKRD28,
ALG1, LINC01968, LINC01679, ANKRD26, SNRPC, AC011586.1, RPP30, AC008738.3, BCRP8, DSTN, TARDBP, DYNC1LI2, UNC119, SUMO1, CENPE, ENSG00000239926, SNRPGP19, FOXS1, MYNN, TOMM22, DHX16, LOC124904795, ENSG00000268870, HSPB7, BBS4,
ARTN, ACTL6B, NACC1, RCOR3, VSIG1, ENSG00000267480, GFM2, MOSPD1, RBFADN, TM4SF19-AS1, CYB561A3, ENSG00000255234, ALG9, SYCP2, MED11, PAXBP1P1, DOK6, SNORA14B, COLGALT1, TSPAN5, ANGEL2, DSCR4, MLH3, RUVBL1, OSBPL11,
LINC01221, LRRC51, PPRC1, CPLANE2, ENSG00000269303, LURAP1, LINC03019, ZNF345, RIPK2, ENSG00000237499, DCUN1D5, ORC1, HCP5, ERICH6-AS1, MTERF1, RIC8A, TMBIM6, KCNA2, RDH5, PAX6, KCNJ4, AC129807.1, USP4, ENSG00000226803, PRR9,
ESYT2, GPATCH3, LPAR5, GNAI1, AC002310.2, HTR3D, CDH5, MCUR1, RASSF4, GTPBP4, GRPEL2, P4HA2, TRIM3, PRO1804, FAM204A, PWP1, AC002064.2, WDR12, MRPS11, GNPAT, ENSG00000239351, PRKAG3, FAM24B, FZD4-DT, NEK11,
ENSG00000226779, SMCHD1, AF129075.2, LRWD1, PDZD8, ATAD5, STAM2, ENSG00000242242, NTMT1, PKDCC, TCF12, FRMD6, CRABP2, BLOC1S5-TXNDC5, JMJD1C, IGLVI-42, TWSG1, RSRC1, RGSL1, ENSG00000254854, ZFP91, CEP164, ENSG00000260498, AC097532.2, SFSWAP,
MIF, ATP6AP1-DT, AC011498.1, CCBE1, CFAP276, AKAP12, TLDC2, NCOR1, MAP3K20, TNF, CRISP2, GIGYF2, LINC00229, THBS3, LUC7L3, DNAAF4, COA4, RPS10P30, SERINC3, INTS11, AC138331.1, ALDH18A1, MRPL35, ZNF778, ZNF782,
NUDT22, LINC00881, ZNF778-DT, CCDC180, ABCB7, ZNF91, FOXJ1, PTEN, UBE2G1, AC009403.2, LMNTD1, PAN2, NARF-AS2, ZNF391, ENSG00000233664, SENP3, DNM2, ZNF213-AS1, EXOSC8, MIR25, ENSG00000235522, JADE2, ENSG00000225259, LOC105374989, MTFP1,
LOC100422399, ZNF189, DNAAF8, AL096799.1, ENSG00000241690, TTLL13, RNF7, ZC3H12C, ENSG00000228750, PHACTR4, ENSG00000186448, MIR378A, MEIS2, SLC33A1, CBFA2T2, UBA3, COX5B, MZB1, KATNAL2, AL590822.1, MC5R, TMEM131L, ATP2B4, ENSG00000262995, CKLF,
AC009166.1, RPL5P13, TUBG2, TGFBI, AC006947.1, HOPX, AC005696.1, ENSG00000259677, HMGN1, ANKS3, SERPINF1, GFM1, HK1, UBAC2-AS1, SNORD46, DPY19L3-DT, DHX37, GABARAP, INTS2, SPIN1, RNPEP, LYSMD1, ARID4A, SPIRE2, NDUFB1,
PTGER2, MYO1C, UST, AL031432.3, SNAPC5, PDGFC, ENSG00000276116, PFAS, DNAAF5, SNAI3-AS1, HTD2, AC016876.3, RHOB, TATDN3, ZNF845, CPNE5, LINC00856, ENSG00000224063, AC004917.1, MIR3619, ERAP1, AL021391.1, ENSG00000270313, BCL9L, MAPKAPK3,
FKBP4, LINC02517, ZNF836, PLAG1, HILPDA, LAMC2, IL15, SDCCAG8, PFDN6, FAUP4, RNASE4, FAM20C, ENSG00000259349, PCDHB5, ELOB, SDC4, MOSPD2, VWA1, MPHOSPH9, OPLAH, ENSG00000229989, AC009063.1, ENSG00000276784, ENSG00000183674, PDE11A,
RNU6-784P, DNAJC11, RNF167, LINC01431, ENSG00000259475, LINC02069, TNFSF13, PAFAH1B2P2, ENSG00000257645, ENSG00000231167, BHLHE40-AS1, RNU6ATAC24P, AC023389.1, LRRC77P, ENSG00000140650, AC004946.2, SYNJ2, ENSG00000266202, C14orf132, AL137060.3, U47924.2, DLL1, DDX60, ENSG00000280776, BUD31,
TSPAN31, DIAPH3, FANCI, RRP15, ADAM19, ZNF473-AS1, MIR4433B, NAP1L4, COMMD10, RPL26P27, CIP2A, POLR1E, ZNF280D, STAG3, GPRASP1, FAM185A, ENSG00000273049, AC092162.2, ENSG00000279865, PBDC1, MIR1322, NKRF, ENSG00000255508, MIR4431, ENSG00000262728,
CCDC43, FAM167B, HOXA1, ANKRD39, ANKRD23, ANKRD2, EHD4, CDK5RAP3, H4C5, ROBO4, BUB1B, ZNF282, ENSG00000266282, HYDIN, ANKRD49, ST13P9, MTMR9LP, PCLAF, AC108449.2, DNAJC30, NUB1, VAPA, ENSG00000264772, MLKL, MTA1,
HNRNPH3, B4GALT5, ALPK2, HMCN2, AVL9, LINC02873, ENSG00000256591, CCDC174, EIF2AK3-DT, MIA3, AC116025.2, AC004637.1, TULP4, TMEM184C, MIR193B, CACNG2, GFOD1, ENSG00000229539, UBAP2L, LOC105370792, TRBV5-1, ENSG00000154874, ZNF771, AFG2A, ETNK1-DT,
DTX3L, RAB20, ENSG00000227946, LINC02870, AC025822.2, CHRM3-AS2, CPED1, CENPH, ENSG00000279526, NAA38, CCDC88C, RFXAP, PDIA5, CTF1, LRRN4CL, ENSG00000260908, VEPH1, TXLNA, POLR2J4, AC010973.1, GDF5, MRPL45, SCLY, SFTA2, ENSG00000254791,
ANAPC15, MEN1, PTPRF, GCNAP1, DERL1, DSE, FUOM, TEX22, SOD2, GPR135, UBP1, LOC124901122, TPX2, COL4A1, ENSG00000249307, ENSG00000228044, TBC1D19, SLC17A3, DCXR, ADAT1, MIR6781, LINC01607, C10orf55, DHX15, TRAF3IP2-AS1,
ENSG00000260352, TLK1, AC080038.2, PM20D2, ZBTB7A, ENSG00000139323, NBPF26, LPGAT1, DNAAF10, RASAL2, ARL4A, RIPOR3-AS1, LANCL2, TMEM198B, CLMAT3, CENPO, ACOXL, AC011466.1, NSMCE2, ENSG00000224032, ENSG00000197182, TDRKH-AS1, ENSG00000283619, ENSG00000234233, ZNF320,
AC053503.5, AAAS, RNU4ATAC7P, KLHDC3, ENSG00000271888, Z93930.2, AC016027.1, ENSG00000258186, ENSG00000216624, CARMIL2P1, RN7SL381P, ENSG00000270992, RIOX2, NEDD8-MDP1, CASK, PREB, LINC00240, LINC01970, HAT1, BET1, OR2B2, ENSG00000277444, TBCC, GALNT18-AS1, ELK4,
ZNF138, GALT, ANKRA2, SPAST, ENSG00000247324, FAM216A, NDUFAF8, HERC1, APOLD1, USP21, IMPA2, ZBTB3, B3GAT3, ZNF826P, AC092119.2, TMCC1, ENSG00000233871, CELSR3, PLEKHA6, ID4, ACP6, VASN, MRPL19, SBDS, COQ8B,
DIMT1, BCKDHB, RPRD1B, KCNG1, IRF2, AC134349.1, EBF1, UBE2L3, SFT2D2, L3MBTL3, MIR152, FAM216B, AC003101.2, CD99L2, ZNF25-DT, PHETA1, PTPN12, CYB5R3, ENSG00000255835, HTATSF1, ZNF324B, PSMG4, LOC124901405, RPL30, SLCO2B1,
LINC01923, USP7, AAGAB, PPP1R12A, TTBK2, ZNF511, AC004839.2, CCDC59, EAPP, NUMA1, RBM17, VSIR, OTOF, MIOXP1, BIVM, KIF20B, AC010280.1, TMC4, CLIC4, ACADVL, INTS5, U2SURP-AS1, DIS3L-AS1, HOXA10, NDUFAB1,
ABCB1, AL118556.1, ENSG00000249740, RHEX, ENSG00000260479, SIK3, SUGT1P3, MKNK1, FGF9, PPP6R1, KAT7, KPNA1, PTPN21, TRAJ55, ENSG00000281010, UNKL-AS1, SEL1L3, ENSG00000229291, TRIM21, NUTM2A-AS1, SIN3A, AC015795.1, POLR2K, CTSK, SMAP1,
HMOX2, MIR5093, EEIG1, AGPAT3, FAM81A, ENSG00000272374, XPNPEP3, LINC02997, ACO1, KHK, SLC38A10, SLC7A6, RPF1, AOC1, MIER2, NF2, PLD3, HROB, CARD8-AS1, AC090617.1, MMP24, LAMP1, SAXO1, ZNF747-DT, NRXN3,
CAPN5, ACTG1, AC138393.3, ENSG00000233806, OMD, TROAP, MON1B, RPS9, ENSG00000229140, ME2, AC090409.1, AC005280.1, TSC22D2, LINC02482, PPM1E, TRIM37, CHEK2, ENSG00000244036, ENSG00000229498, VPS39, COG4, SANBR, TET1, ZNF687, FLYWCH1,
SNORD58B, PRPF19, AP004609.3, CR1L, PRKAR2B, APPL2, AL157373.2, DPH3, AC055764.2, NCKAP1, FAM120A, ZEB2-AS1, LINC01273, IRF8, ZNF23, RSPH3, ZNF300, ENSG00000235944, ZNF675, KCNMB2, SLC39A3, SUPT3H, RELA, ENSG00000283234, ENSG00000280367,
RN7SL465P, RPA2, CBX8, TMEM186, SNHG21, ENSG00000231294, AC114956.3, ENSG00000273189, RNF157, HHEX, PLXNA2, SMAD6, EXOSC2, LOC124904917, WWC3, LINC03146, ENSG00000277542, RPIA, ZNF865, NUP37, USP12, LRRC41, TARBP2, CSTF2, CEP15,
ENSG00000226900, COG2, LINC01569, PGM2L1, LOC124900217, KIF15, VPS11, APP, UBXN1, FXR1, ZSWIM3, C22orf23, CHCHD5, C16orf86, ADCY4, S100A3, ENSG00000196826, STK38, DST, PRAC2, HNRNPUL2-BSCL2, LOC124900256, GYS1, MMP11, TACR1,
MIR4435-2HG, RPSAP17, STEEP1, RRAGD, EBLN3P, ZNF462, ASB7, AP000786.1, NTRK1, LOC124901196, AC084809.1, C3orf62, NTRK2, ENSG00000272822, ARAP2, PEDS1, SORBS2, SLX4, ADGRL1-AS1, RPSAP64, MIR4727, POU2F3, FLRT2-AS1, SH3BP5, PRKG1,
UROS, FBXO38, ENSG00000251317, PARP12, SYT17, GREM1-AS1, NET1, TEX30, EPHB6, SRP19, AL138767.1, LINC02288, H2BC12, MIR4279, ESYT3, NDUFA6, ALG10B, RLIG1, POMP, IMPDH1, HSD3B7, ENSG00000264187, PTPRG-AS1, ENSG00000267239, SERTAD3-AS1,
NUFIP1, ZP3, CD27-AS1, TXN, SACK1D, KLHDC8B, PTGER3, FBXO4, TJP2, CDHR3, PATL2, ZNF569, PDS5A, AC104417.2, KDSR-DT, VRK3, RNF10, CFAP410, PLSCR5, AC008063.2, CCM2, AC005786.2, AL133330.1, LRCH4, ZNF271P,
RN7SL601P, FAM227A, ENSG00000269514, AC010328.1, RPL6, PPP2R1B, PSEN1, SLC35C1, OVCA2, PITRM1, PCNA, ENSG00000238029, KLHL11, CASP10, ENSG00000236591, CPSF7, LINC01506, TTC3, OR10A3, LOC645967, AC067817.1, TCEAL1, ENSG00000251131, STK4, LAMTOR5,
LOC391092, LOC102467226, SPRING1, AC231533.1, SUPT7L, ENSG00000279340, ETF1, LINC03015, AMIGO1, NECAB3, AP2A2, BAK1, RNVU1-31, PKNOX1, ENSG00000275198, SPRYD3, CUX1, AGFG2, ENSG00000270775, CYGB, WDR37, CUTA, OXSM, ZNF892, KIAA0319L,
FAM107A, LNCBRM, GNB4, EEF2, RYK, CCDC200, ENSG00000203804, PEX16, LINC02268, TAP1, AC110769.2, PIM2, PXMP4, SCARNA13, IL10RB, EIF2AK1, UBAC1, HAUS8, RHOBTB2, ACSS3, TRMT1, LINC01782, PSMD6, AL162171.1, ENSG00000280440,
MYL12-AS1, LRRC70, TNKS, WDR77, GIN1, PAN3, EIF4A1, ENSG00000251298, ENSG00000258465, MCFD2, NXT1, RNVU1-14, EVA1C, ZBTB1, DYRK2, ENSG00000241879, SMG1, MRGPRF, RWDD3, WDR5B-DT, SLC2A12, ENSG00000263917, HSBP1, CDC23, MIR1538,
ZNF41, ARHGAP19, FAM153CP, LRG1, SCRN3, AC092620.1, C8orf76, ENSG00000253299, SOCS7, PGBD5, FCGRT, WWP2, AIP, TMEM130, LOC105375623, IPO8, PAH, PALS1, CLPB, TRAV13-1, GMPPB, GBE1, TMEM131, AKAP11, DLGAP5,
HGS, FAHD2A, RELCH, STK36, GNB1, ENSG00000254678, MIOS, MT-TQ, AC128709.1, RBP2, KIAA2013, PIGQ, SPATS2, ZNF587B, MIR6081, KLHL24, CALR, SIX2, ELOVL1, ENSG00000263798, RPL7AP78, S100A10, U91324.1, HOXA9, ASF1B,
PARK7, FAM174C, SYNGR1, NUP107, TTC38, SMARCA5, ENSG00000231881, COQ8A, SCG5, ENSG00000263627, FANCB, HIBADH, A2M-AS1, SLC25A32, MIR1245B, TMEM59, SPAG4, LOC124904441, SSU72-AS1, ENSG00000271784, GDAP2, ENSG00000245059, STK33, GLCE, GOLT1B,
TM2D2, H2BC26, STAM-DT, PTDSS2, SLC25A42, EHBP1, CCDC61, H2AC9P, SNORA70B, RAB27A, NAA15, PTH1R, FRAT1, MIS18BP1, AP4B1-AS1, AC087392.5, AC083843.2, TSPAN12, TMSB10, ENSG00000237653, AMN, NARS1, NHS, ZNF22-AS1, B3GNT4,
PEG13, CREB3L2, MTRR, MEF2C-AS1, TFE3, RINL, PLSCR1, ENTPD3, AC108727.1, CAVIN2, ADISSP, WASHC5, LGALS9, IL33, CCDC146, TXNIP, ECSIT, DNPEP, RNA5SP274, VAC14, JUND, NAA40, RALGPS2, RDX, AC005614.1,
MOB1B, HTT, POFUT2, ERAP2, SC5D, MIR4425, GLB1L, SIRT1, HSDL1, PIGL, H2BC3, RALA, DNAJC4, ZNF813, MLPH, LINC02958, ATP5F1B, MIR3622B, ENSG00000270555, IGFL4, GAS2, AC099314.1, SAMD13, MORN5, CORO1A,
CISD1, CKS1B, UBIAD1, PCGF6, RAB3IP, SLC5A6, PTP4A1, ENSG00000273297, ENSG00000225851, TMEM161B, CNPY4, PLXNB3, ARMCX3, ENSG00000274562, N4BP2, UTP23, TMED8, NT5C2, PKN3, RAB6B, ENSG00000272762, GEN1, HEXB, PHLPP1, ADGRD1,
GAS2L3, CEP97, AC069209.1, CDCA3, CCDC97, ENSG00000279045, TMEM106A, C1GALT1, MAN2C1, USP46-DT, SPTB, SORT1, ENSG00000227959, ENSG00000270750, CCDC89, IL6, AXL, LYPD5, SH2D3C, TTC27, SRXN1, SRCAP-AS1, ARL8B, CLP1, RNA5SP273,
PIGK, BOP1, XKR6, ENSG00000151327, ENSG00000248235, POP5, ENSG00000229892, DENND6A-DT, ZMAT1, PSMG3-AS1, BMP2K-DT, C1orf53, WASHC2C, GPR107, TSR2, SOD1, TCHHL1, MLLT6, COXFA4, HERC6, AL096828.2, CREB1, AC011495.2, ENSG00000272086, POM121C,
LAX1, ZNF83, ARL4D, PCNP, NBR2, FAABTP, ARHGAP21, TBP, TTC1, RTL8A, TCEA2, ENSG00000272980, AL365436.2, CHMP2A, POLE3, RNU5F-1, ZNF678, TRIM2, METTL21AP1, GRN, BRD7P7, PPHLN1, ABCA15P, AC108058.1, ASB13,
ENSG00000254489, HP1BP3, RUFY4, ENSG00000283635, SRSF6, AL592164.1, PLA2G4C, ANKRD54, ACHE, CACTIN, ENSG00000263809, KMT2D, CCDC92B, ASXL2, MYEOV, ENSG00000260493, KRT18, FCMR, EFL1, TTYH2, TRAJ54, UFSP2, AP003396.3, AP003400.1, RRP9,
MRPL4, HSD11B1, GSTZ1, FHIT, RNFT2, NAMPT, SNX10, MIR3190, SNX13, ENSG00000256176, TCAIM, NFATC3, SCYL2, SH3BGR, MYO15B, HERPUD2-AS1, DCUN1D4, NFKBIA, CCDC28B, NEPRO-AS1, ZFP36L1, PIGT, SMC4, ENSG00000182912, EMC9,
PGD, NEDD9, CDIPT, PKIB, FABP3, AL031710.2, WDR3, PNLIPRP1, ENSG00000254127, SURF4, CKS2, ENSG00000280155, AC026355.3, BMPR2, EGLN3, MIR1915, EFCC1, PFN3, ADK, PER3, VN1R64P, ARRDC2, PPP1R12B, KLHL26, SLC60A2-DT,
G3BP2, ABHD13, AC015712.1, KCTD21-AS1, SEPTIN10, CHFR, CTTN, AL359458.1, TRUB1, HSPA8, SAMD11, GINS2, ATG5, GRIN2A, TCHP, ENSG00000236527, AP006287.2, OTUD6B-AS1, WWP1, C17orf67, H2AC7, PES1, DPH2, CABP1, GDI2,
ATP9A, AP001972.4, ARHGEF19, AGBL5, ZYG11B, ENSG00000237987, ENSG00000229582, CEACAM1, NR2F2, PISD, PRIM2, ENSG00000223653, PRR7, KANSL1-AS1, GGH, MIGA1, ERCC6L, OSBPL7, CAP1, RNASEH2B, MGRN1, BBX, AL513314.1, SSB, LOC105370941,
FGF18, ENSG00000233509, ENSG00000272407, ZBED11, CYSLTR2, RNA5SP68, RPL6P31, AL020997.2, ENSG00000125695, ZNF761, CHCT1, FBRSL1, ENSG00000228782, HMSD, ENSG00000181135, SERPINB6, SCO1, MIR4422HG, TGFB2, LINC01587, ITGAV, TNKS2-DT, C9orf43, CLIC2, LINC01888,
MIR6790, RNU1-70P, AC005332.3, STXBP5-AS1, CDH13, EIF2B3, AL592295.4, CDC42EP4, LOC124904039, AC091564.2, CFB, ENSG00000267188, SPRY4, ATP8A1, LOC101927269, ZMIZ1-AS1, ZNF329, KIAA1586, COPG1, ENSG00000280161, GALM, LINC02817, ENOX2, COMMD8, IRF2-DT,
USP14, SLC35H1, GPN3, MAP3K11, CNOT1, AC021016.3, CAMK2D, BBS9, AL450990.1, AL136501.1, POT1, PRRG1, JSRP1, TCF4, CLDN12, ZNF670-ZNF695, ENSG00000224361, ENSG00000215447, DNAJC9-AS1, CAV2-DT, ENSG00000145979, TRABD, AADAT, MAPK10-AS1, NAALADL2,
RNF2, SPCS1, PGCKA1, AL358472.4, PROCA1, ENSG00000251535, PALLD, WDTC1, ENSG00000217862, ARL5A, PSMC3IP, HAS2, FOXRED1, TXNDC12, LYPLAL1-DT, STAT4-AS1, ENSG00000274884, CD163, ENSG00000254860, AC108676.1, TRA2B, APCDD1L, OSGIN1, FOXP4, HOXB3,
ILF3-DT, LINC02815, NDUFAF5, AAR2, SETBP1-DT, PCLO, ENSG00000259489, AF186192.3, TMEM158, ZNF791, CRYZ, DBIL5P, KARS1, SRRM5, AVPI1, TMEM254, AK6, AC008897.2, CADPS, P3H4, SARS2, IER2, STMN3, MFF-DT, DHX30,
SDHAF3, COQ10A, LINC02377, RIPOR3, RNU6-1279P, ETS1, PLCXD1, IKBKG, SLC25A16, ENSG00000257681, ZNF407, ENSG00000248444, UMPS, LIN9, ZNF84-DT, KIF14, ZFAND1, CLASP2, AC100791.3, SLC13A5, MRPL57P1, ALG6, LINC01711, AC009093.6, MIR3154,
ZNF808, EEF1G, PNISR, TWIST2, FKBP5, FARS2, DNAI7, ENSG00000279602, MS4A6E, ZFYVE1, SETD3, AP001372.1, ENSG00000254692, GRK6, ENSG00000214593, ENSG00000259709, LNX1, EPHA5-AS1, EP300, INHBA, HDAC3, PRKACB, FRG1HP, CHLSN, NDUFS4,
AC242426.3, ENSG00000229666, SAPCD2, MIR4757, CLEC1A, INO80, RAVER2, MAPK8, ACTN3, MIR22HG, FBXL20, GGT5, NSUN3, UBE2V1P4, DNAJC8, GRAMD1C, CDK4, ENSG00000276067, ATP6V0D2, ISYNA1, RBMS3, ZBTB47, MIR1291, HINT1, CAMSAP2,
ARHGAP31-AS1, HOXA11-AS, SNRPD3, NALT1, MIR942, ENSG00000243621, PITPNM1, ENSG00000250359, ENSG00000245552, TOP3B, CCDC57, BLACAT1, OTOGL, NAGPA, HEMK1, SCAF4, CENPT, SLC30A6, CST11, ENSG00000255507, PUF60, CPD, ENSG00000261472, PXK, RPL36AP46,
LINC00269, AC018761.4, ENSG00000279482, RNF19A, PLEKHF1, ENSG00000266708, AC010735.2, BMPER, ENSG00000258802, UBA6, ANLN, MTND4LP12, AC026458.2, AP000757.2, RWDD2A, ZNF530, ERI1, RAB44, ST8SIA1, CHN2, CMKLR1, AC091153.2, PPP1R12C, SLC2A1, AC133552.5,
FOXA1, LINC01907, CEP85, AL162258.2, P3H1, CPSF4, RACGAP1, STIM2-AS1, RNU6-171P, MIR107, ZNF879, ZNF319, ENSG00000273269, SCN3A, PDLIM2, GABPA, CFAP119, ENSG00000231802, LENG8-AS1, RPS23, NINJ2-AS1, LMAN2L, NXT2, PRANCR, HCG20,
MCU, TRBV3-1, PCAT18, ARMCX5, CLEC2D, TRMT13, ENSG00000228485, ERMARD, ST3GAL1, LOC101927495, VDAC2, AC106789.1, AC021231.1, PPIL3, ANKRD35, SNORA50C, DRAM2, RPS16, SNHG5, FGFR1OP2, ATRAID, ZNF833P, FCHSD2, F3, PGM1,
TBC1D4, TRAPPC6B, ENSG00000226355, ENSG00000270604, BRME1, GCAWKR, ZNF649-AS1, ELF1, LYRM9, NPAS3, DPH5-DT, TTC39C, ECHS1, LMF2, USP3-AS1, SLC35B3, TSHZ1, ENSG00000243664, ENSG00000267321, GMPPA, ENSG00000249057, RNF223, MBLAC1, MAP7D1, AC009133.4,
LINC01010, EDEM2, GPR3, TBX2, PSMC1, AP005329.3, NOXA1, LINC02126, AP000936.1, TRIM26, HOXD10, GUCY2D, STX16-NPEPL1, CXXC5-AS1, LIX1L-AS1, SSC5D, ENSG00000262898, TDRD7, MATN2, ZNF142, GLA, TMEM9, MIR23A, EXTL3-AS1, RIBC2,
LOC100271832, ENSG00000229647, ENSG00000254966, TSKU-AS1, ZER1, RPL23AP82, APTR, LINC01925, YIPF4, ICMT-DT, GAPVD1, GTF2H4, ENSG00000256196, ENSG00000230021, C4BPB, MIR5087, ZGRF1, PPP1R9B, GBP1, INPP5K, MICALL1, RGS16, PCDH7, AARSD1, CPNE7,
SPTBN1, CLN5, IL3RA, CCT8L1P, STAMBPL1, MATN1-AS1, COPZ1, SCN2B, PHF7, CD274, EPB41L4B, OAZ1, NTAQ1, ENSG00000224459, AC125494.1, RALGPS1, GTF2IRD1, SLC31A2, GOLGA1, IQUB, SPON2, MTIF3, ERP29, IFT74, MIR7845,
MIR4495, EIF4A3, PRR14L, GAS6, CUL9, COL6A3, ATP2B1-AS1, HNRNPUL2, SLC49A4, DDX24, LINS1, TOGARAM2, LOC105372988, RAB3GAP1, MAGED2, THBS4-AS1, KIN, SLC45A3, SALL1, MIR1207, TTLL7, GXYLT2, ENSG00000200084, FAM86B1, MIR5684,
WASF2, ENSG00000274922, AC027031.2, TIA1, TIPE3, LSM12, LSM4, MPND, TRPC4AP, FAM117B, PLEKHA2, AC010883.1, MRPL22, RNA5SP124, PDE4D, ENSG00000272969, AC005096.1, AMD1, PAM, WDR55, ALKBH6, TFAP4, RN7SL473P, RBM24, PEG3,
ENSG00000280303, AEN, RPN2, BCAS2, MTPAP, ROCK1, LDLRAP1, KLF2, ENSG00000256237, RFXANK, TRPC7, CEBPB, TSLIG1, DDX17, TWNK, FAM240C, KPNA3, DOCK4, ZNF629, DPAGT1, TRIB2, ENSG00000251670, ENSG00000260101, AC019197.1, SMIM14,
AC241644.1, SPAG16, ENSG00000282682, DUSP7, PPP1R16A, VCAN, SCYL3, TRIM13, ZNF214, SLEAR, RNF38, PXMP2, TMEM256, OXA1L-DT, ENSG00000258380, SDHAP3, PAX8, TIGAR, ANP32E, PHTF1, MIR4530, AL023806.1, NLE1, KIF18A, PLEKHM1P1,
SOX13, ITGA9, DYSF, RPS19, RMDN3, CTSD, AC018926.2, CREB3L1, SSTR5, TMEM123, ENSG00000277108, LOC124907725, GFAP, SPACA3, MOCS1, MORN4, HNRNPH1, MAPT, ENSG00000282840, ENSG00000255432, MIS12, TUT4, ANKRD13C, SNHG17, TMEM51-AS1,
LSM7, TCAM1P, SYMPK, ENPEP, NDUFA3, PDIA3, VPS26B, ARC, PGM5P3-AS1, UQCRQ, TMEM138, MRPS10, SOAT1, MTCO1P23, BRD8, MIR6775, KDM1A, NIFK-AS1, FNIP2, KRIT1, SACK1G, ZNF669, MXD1, ENSG00000283277, HSPB8,
MLXIPL, TSSK6, MTO1, ATPAF2, KEAP1, SNAP25-AS1, ZNF701, RPL21P9, ZNF263, ENSG00000242925, AL359258.2, ENSG00000275634, ZNF212, FXR2, GPD1L, PTPMT1, KDELR1, RBM11P1, UBL7-DT, FSTL1, BLM, ARHGAP5, MAN1C1, NAA80, TAB1,
ZNF20, MIR99AHG, RMND5A, ST3GAL4, ING1, ARID3B, C12orf57, PDPK1, NOAZFP, WDR75, LOC101927413, CDC37L1, KCTD12, RRAGA, OSCP1, POLR3H, GLTC1, GMNN, LOC124904478, RASGEF1B, LINC01503, TM2D1, AMPD3, ENSG00000237797, ENSG00000214439,
NNMT, DARS2, ENSG00000236292, THRA, ENDOV, AIRN, UPP2, AC073071.1, MUC20, RPL41, RANBP3, CRIM1-DT, TXNDC9, COMMD3-BMI1, TTC23, AC008543.5, SFT2D1, DNAJB13, TBCCD1, ZNF451, RN7SL731P, EAF2, PABPC4, ARRDC1-AS1, TEX264,
LOC124900275, ACOT7, ZNF667-AS1, KLHL5, ENSG00000258734, MIR145, LOC100505774, RFC5, TXNDC17, BPI, AC017104.3, RBM28, ENSG00000283549, PRICKLE2-AS3, ENSG00000257319, SCNN1A, TEX41, AC011726.3, LINC02722, ZNF280C, MIGA2, PVT1, SNX17, DEPDC1, BMF,
MYL12A, GGCT, TMEM50B, PRPF38A, ACTRT3, RANBP1, PTMS, LOC101927702, ATP6V1E1, COPB2-DT, UPF2, ACTN1-DT, RNU6-188P, SNHG16, LDHD
